GO term: methylglyoxal metabolic process
Species: Candida tropicalis MYA-3404
Database: Gene Ontology annotations
Description: The chemical reactions and pathways involving methylglyoxal, CH3-CO-CHO, the aldehyde of pyruvic acid.
Identifier: GO:0009438
Synonyms: methylglyoxal metabolism
Parent terms: is a aldehyde metabolic process; is a ketone metabolic process
Child terms with annotated genes: methylglyoxal catabolic process (1)
Aspect: biological process
Evidence codes: IEA electronic annotation

Genes annotated directly (1):
- CTRG_01907 (SDR family oxidoreductase): acts upstream of or within, IEA

Further genes annotated to more specific terms (1):
CTRG_02543
